GO term: miRNA catabolic process
Species: Macaca mulatta
Database: Gene Ontology annotations
Description: The chemical reactions and pathways resulting in the breakdown of miRNA, microRNA, a class of single-stranded RNA molecules of about 21-23 nucleotides in length, which regulates gene expression.
Identifier: GO:0010587
Synonyms: microRNA catabolic process
Parent terms: is a RNA catabolic process; is a miRNA metabolic process
Child terms with annotated genes: target-directed miRNA degradation (4)
Aspect: biological process
Evidence codes: IBA biological aspect of ancestor; IEA electronic annotation

Genes annotated directly (1):
- DIS3L2 (DIS3 like 3'-5' exoribonuclease 2): involved in, IEA; IBA

Genes annotated directly: involved in, IEA (5):
- LIN28B (lin-28 homolog B)
- PARN (poly(A)-specific ribonuclease)
- SND1 (staphylococcal nuclease and tudor domain containing 1)
- TUT4 (terminal uridylyl transferase 4)
- ZC3H12A (zinc finger CCCH-type containing 12A)

Further genes annotated to more specific terms (4):
ELOC, F6XRN0, ELOB, TENT2
